# HEXAMETHONIUM

Organism: Homo sapiens
Source: Probes & Drugs

Targets (17):
- CHRNB2 (cholinergic receptor nicotinic beta 2 subunit): biochemical pActivity 4.66
- CHRM1 (cholinergic receptor muscarinic 1): biochemical pActivity 8.05
- NPSR1 (neuropeptide S receptor 1): biochemical pActivity 4.7
- CHRND (cholinergic receptor nicotinic delta subunit): biochemical pActivity 5.75
- PMP22 (peripheral myelin protein 22): biochemical pActivity 4.07
- CHRNA4 (cholinergic receptor nicotinic alpha 4 subunit): biochemical pActivity 4.66
- CHRNG (cholinergic receptor nicotinic gamma subunit): biochemical pActivity 5.75
- TSHR (thyroid stimulating hormone receptor): biochemical pActivity 4.4
- PFF0160C: inhibitor
- LMNA (lamin A/C): biochemical pActivity 8.46
- APEX1 (apurinic/apyrimidinic endodeoxyribonuclease 1): biochemical pActivity 4.4
- CHRNA2 (cholinergic receptor nicotinic alpha 2 subunit): blocker, antagonist
- CHRNA6 (cholinergic receptor nicotinic alpha 6 subunit): blocker
- NFKB1 (nuclear factor kappa B subunit 1): biochemical pActivity 5.9
- CHRNA3 (cholinergic receptor nicotinic alpha 3 subunit): blocker
- CHRNA1 (cholinergic receptor nicotinic alpha 1 subunit): biochemical pActivity 5.75
- CHRNB1 (cholinergic receptor nicotinic beta 1 subunit): biochemical pActivity 5.75
